Disease: adrenocorticotropic hormone deficiency
Species: Homo sapiens
Database: Alliance of Genome Resources disease annotations
Description: A hypopituitarrium that is characterized by a decreased or absent production of adrenocorticotropic hormone by the pituitary gland.
Identifier: DOID:0080150
Synonyms: ACTH deficiency; IAD; isolated ACTH deficiency; TBX19-RELATED CONDITION
Parent terms: is a genetic disease; is a Adrenal Insufficiency; is a hypopituitarism; is a hypoglycemia
Evidence codes: IAGP association of genotype and phenotype; IEA electronic annotation

Associated genes (1):
- TBX19 (T-box transcription factor 19): implicated via orthology, IEA based on Tbx19 (Mmu) | implicated, IAGP
